Kynurenic acid receptor (GPR35)
Therapeutic Target Database, literature-reported target

Gene: GPR35
Synonyms: KYNA receptor; Gprotein coupled receptor 35; GPR35
Class: GPCR rhodopsin
Function: Acts as a receptor for kynurenic acid, an intermediate in the tryptophan metabolic pathway. The activity of this receptor is mediated by G-proteins that elicit calcium mobilization and inositol phosphate production through G(qi/o) proteins.

Drugs by highest clinical status
Investigative: pamoic acid (agonist); 2-oleoyl-LPA (agonist)
